Gene set: maintenance of centrosome location (GO:0051661)
Species: Caenorhabditis elegans
Database: WormEnrichr library Coexpression Predicted GO Biological Process 2018
Set type: genes predicted for the term from their co-expression with genes already linked to it

Genes (200):
imb-3 met-2 hrde-1 nos-3 glp-1 ntl-2.2 par-4 tlk-1 sec-16A.1 F44E7.4 wee-1.3 rga-4 Y57A10A.31 rme-2 rga-3 ife-3 par-3 rpn-1 znfx-1 imb-2 hcp-2 pole-1 npp-14 hecd-1 psme-4
ntl-3 ubr-1 efa-6 eel-1 gfat-1 ppw-1 dagl-2 cmtr-1 ints-1 acly-2 ifet-1 cogc-1 rrf-3 tsg-101 vbh-1 kin-4 hpo-11 uba-2 pygl-1 rict-1 nprt-1 mel-28 cls-2 cnt-1 cand-1
fcho-1 crml-1 cpsf-1 lin-36 xpd-1 parg-1 marc-6 apc-17 prg-1 cyld-1 egl-45 cpb-1 drp-1 cdc-48.2 pad-1 ints-2 gla-3 agef-1 F22G12.4 atm-1 snf-6 cid-1 gld-4 hsp-1 npp-21
plk-2 qns-1 gpa-16 sec-31 let-711 icp-1 Y59C2A.2 K12D12.5 wago-4 vps-15 wrn-1 cgh-1 sep-1 snrp-200 zyg-8 dna-2 scc-2 T16G12.6 taf-6.2 kars-1 tbcd-1 ect-2 ced-3 tpp-2 cdc-48.1
pold-1 alkb-8 M04F3.5 nhl-2 hsr-9 tim-1 let-99 dyci-1 mrp-4 lin-13 rpn-2 luc-7L3 zwl-1 nos-1 nmy-2 F25G6.9 mex-1 npp-8 R06F6.8 spt-16 egg-5 czw-1 ZK858.6 ubq-1 elli-1
apc-1 lin-41 npp-7 hira-1 gld-1 top-3B ufd-3 ubr-5 cpb-3 npp-10 mre-11 spd-5 cars-1 chc-1 mut-7 mars-1 rde-12 ama-1 let-765 npp-3 cept-2 dhhc-8 msh-2 npp-9 set-9
wve-1 puf-8 tat-3 lex-1 mdt-17 rpn-5 isw-1 prp-8 sqv-6 mrp-7 F26F2.7 tbc-2 usp-5 pgap-1 zyg-12 arid-1 msh-6 rme-8 cul-3 usp28 klp-19 csr-1 let-363 xpo-7 npp-6
cdk-2 zyg-9 smc-4 rod-1 srgp-1 ssl-1 klp-18 lin-5 depd-5 skih-2 C01F1.6 ani-1 trr-1 sec-8 aspm-1 him-1 npp-15 gap-3 lem-2 cye-1 hcp-1 uba-1 hsp-90 pigk-1 fln-1
